# Brain atrophy

Organism: Homo sapiens
Source: Human Phenotype Ontology gene annotations
Further genes annotated only to more specific terms: 637

Partial or complete wasting (loss) of brain tissue that was once present.

Genes with this phenotype in their diseases (202):
- AARS1: Non-specific early-onset epileptic encephalopathy (ORPHA:442835, occasional)
- ACBD6: neurodevelopmental disorder with progressive movement abnormalities (OMIM:620785, 1/45)
- ACTL6B: Non-specific early-onset epileptic encephalopathy (ORPHA:442835, occasional)
- ADAR: Aicardi-Goutières syndrome (ORPHA:51, frequent)
- ADAT3: Intellectual disability-strabismus syndrome (ORPHA:363528, occasional); intellectual disability-strabismus syndrome (OMIM:615286, 2/15)
- AFF3: KINSSHIP syndrome (OMIM:619297, 13/15)
- AFG2A (AAA ATPase AFG2A): Microcephaly-intellectual disability-sensorineural hearing loss-epilepsy-abnormal muscle tone syndrome (ORPHA:457351, occasional)
- ALDH3A2: Sjögren-Larsson syndrome (ORPHA:816, very rare)
- ALDH7A1: Pyridoxine-dependent-developmental and epileptic encephalopathy (ORPHA:3006, occasional)
- ALG3: ALG3-CDG (ORPHA:79321, occasional)
- AP3B2: Non-specific early-onset epileptic encephalopathy (ORPHA:442835, occasional)
- ARHGEF15 (Rho guanine nucleotide exchange factor 15): brain small vessel disease 5 with osteoporosis (OMIM:621331, 5/7)
- ASAH1: Farber disease (ORPHA:333, occasional)
- ASPA: Canavan disease (OMIM:271900)
- ATP1A2: Non-specific early-onset epileptic encephalopathy (ORPHA:442835, occasional)
- ATP1A3: Non-specific early-onset epileptic encephalopathy (ORPHA:442835, occasional)
- ATP5PO: mitochondrial complex V (ATP synthase) deficiency, nuclear type 7 (OMIM:620359, 1/1)
- ATP6V1A: Non-specific early-onset epileptic encephalopathy (ORPHA:442835, occasional)
- AXIN1: craniometadiaphyseal osteosclerosis with hip dysplasia (OMIM:620558, 1/6)
- BCAP31: Severe motor and intellectual disabilities-sensorineural deafness-dystonia syndrome (ORPHA:369939, occasional)
- BORCS5: Infantile osteopetrosis with neuroaxonal dysplasia (ORPHA:85179, frequent)
- CACNA1A: Non-specific early-onset epileptic encephalopathy (ORPHA:442835, occasional)
- CACNA1B: Non-specific early-onset epileptic encephalopathy (ORPHA:442835, occasional)
- CACNA1I: neurodevelopmental disorder with speech impairment and with or without seizures (OMIM:620114, 1/4)
- CACNA2D1 (calcium voltage-gated channel auxiliary subunit alpha2delta 1): Non-specific early-onset epileptic encephalopathy (ORPHA:442835, occasional)
- CBS: classic homocystinuria (OMIM:236200, 3/3)
- CDK19: Non-specific early-onset epileptic encephalopathy (ORPHA:442835, occasional)
- CELF2: Non-specific early-onset epileptic encephalopathy (ORPHA:442835, occasional)
- CHAMP1: neurodevelopmental disorder with hypotonia, impaired language, and dysmorphic features (OMIM:616579, 1/5)
- CHMP2B: Semantic dementia (ORPHA:100069, very frequent)
- CLTC: Non-specific early-onset epileptic encephalopathy (ORPHA:442835, occasional)
- CNKSR2: Non-specific early-onset epileptic encephalopathy (ORPHA:442835, occasional)
- COG1: COG1-congenital disorder of glycosylation (OMIM:611209, 1/2)
- COG5: COG5-CDG (ORPHA:263487, occasional)
- COG7: COG7-CDG (ORPHA:79333, very frequent)
- COX11: mitochondrial complex IV deficiency, nuclear type 23 (OMIM:620275, 2/2)
- COX16: mitochondrial complex IV deficiency, nuclear type 22 (OMIM:619355, 1/2)
- COX8A: mitochondrial complex IV deficiency, nuclear type 15 (OMIM:619059, 1/1)
- CYFIP2 (cytoplasmic FMR1 interacting protein 2): Non-specific early-onset epileptic encephalopathy (ORPHA:442835, occasional)
- DALRD3: Non-specific early-onset epileptic encephalopathy (ORPHA:442835, occasional)
- DEPDC5 (DEP domain containing 5, GATOR1 subcomplex subunit): Non-specific early-onset epileptic encephalopathy (ORPHA:442835, occasional)
- DHDDS: Non-specific early-onset epileptic encephalopathy (ORPHA:442835, occasional)
- DIAPH1: Progressive microcephaly-seizures-cortical blindness-developmental delay syndrome (ORPHA:477814, occasional)
- DNAJB4: congenital myopathy 21 with early respiratory failure (OMIM:620326, 1/1)
- DNAJC6: Atypical juvenile parkinsonism (ORPHA:391411, frequent)
- DNM1 (dynamin 1): Non-specific early-onset epileptic encephalopathy (ORPHA:442835, occasional); developmental and epileptic encephalopathy, 31B (OMIM:620352, 1/2)
- DOT1L: Nil-Deshwar neurodevelopmental syndrome (OMIM:621265, 2/8)
- DPH5: neurodevelopmental disorder with short stature, prominent forehead, and feeding difficulties (OMIM:620070, 1/5)
- ECHS1: mitochondrial short-chain Enoyl-Coa hydratase 1 deficiency (OMIM:616277, 1/2)
- EEF1A2: Non-specific early-onset epileptic encephalopathy (ORPHA:442835, occasional)
- ELOVL4: ichthyosis, spastic quadriplegia, and impaired intellectual development (OMIM:614457, 1/2)
- EMC1: cerebellar atrophy, visual impairment, and psychomotor retardation; (OMIM:616875, 5/6)
- EPM2A: Lafora disease (ORPHA:501, occasional)
- ERCC4 (ERCC excision repair 4, endonuclease catalytic subunit): xeroderma pigmentosum group F (OMIM:278760, occasional)
- ERCC6: Cockayne syndrome type 3 (ORPHA:90324, frequent); cerebrooculofacioskeletal syndrome 1 (OMIM:214150, 1/3)
- ERCC8: Cockayne syndrome type 3 (ORPHA:90324, frequent)
- EXOC8 (exocyst complex component 8): neurodevelopmental disorder with microcephaly, seizures, and brain atrophy (OMIM:619076)
- FBXO22: Tayoun-Maawali syndrome (OMIM:621184, 3/15)
- FBXO28: Non-specific early-onset epileptic encephalopathy (ORPHA:442835, occasional); developmental and epileptic encephalopathy 100 (OMIM:619777, 1/1)
- FGF12 (fibroblast growth factor 12): Non-specific early-onset epileptic encephalopathy (ORPHA:442835, occasional)
- FGFR3: Severe achondroplasia-developmental delay-acanthosis nigricans syndrome (ORPHA:85165, very frequent)
- FOXG1: Non-specific early-onset epileptic encephalopathy (ORPHA:442835, occasional)
- FTO: lethal polymalformative syndrome, Boissel type (OMIM:612938, 1/8)
- FZR1 (fizzy and cell division cycle 20 related 1): Non-specific early-onset epileptic encephalopathy (ORPHA:442835, occasional)
- GABBR2: Non-specific early-onset epileptic encephalopathy (ORPHA:442835, occasional)
- GABRA2 (gamma-aminobutyric acid type A receptor subunit alpha2): Non-specific early-onset epileptic encephalopathy (ORPHA:442835, occasional)
- GABRA5: Non-specific early-onset epileptic encephalopathy (ORPHA:442835, occasional)
- GABRB2: Non-specific early-onset epileptic encephalopathy (ORPHA:442835, occasional)
- GABRG2: Non-specific early-onset epileptic encephalopathy (ORPHA:442835, occasional)
- GEMIN4: neurodevelopmental disorder with microcephaly, cataracts, and renal abnormalities (OMIM:617913, 1/3)
- GLUL (glutamate-ammonia ligase): congenital brain dysgenesis due to glutamine synthetase deficiency (OMIM:610015, 1/1)
- GLYCTK: D-glyceric aciduria (ORPHA:941, occasional)
- GOLGA2: developmental delay with hypotonia, myopathy, and brain abnormalities (OMIM:620240, 1/1)
- GRID2: Autosomal recessive congenital cerebellar ataxia due to GRID2 deficiency (ORPHA:363432, frequent)
- GRIN2D: Non-specific early-onset epileptic encephalopathy (ORPHA:442835, occasional)
- GRN: Semantic dementia (ORPHA:100069, very frequent)
- GTPBP2: Jaberi-Elahi syndrome (OMIM:617988, 3/3)
- HCN1: Non-specific early-onset epileptic encephalopathy (ORPHA:442835, occasional)
- HID1: developmental and epileptic encephalopathy 105 with hypopituitarism (OMIM:619983, 4/7)
- HNRNPA1: Inclusion body myopathy with Paget disease of bone and frontotemporal dementia (ORPHA:52430, frequent)
- HNRNPA2B1: Inclusion body myopathy with Paget disease of bone and frontotemporal dementia (ORPHA:52430, frequent)
- HTRA1: cerebral arteriopathy, autosomal recessive, with subcortical infarcts and leukoencephalopathy 2 (OMIM:600142, 1/1)
- IFIH1: Aicardi-Goutières syndrome (ORPHA:51, frequent)
- INTS11: neurodevelopmental disorder with motor and language delay, ocular defects, and brain abnormalities (OMIM:620428, 1/1)
- ITPA: developmental and epileptic encephalopathy, 35 (OMIM:616647)
- KCNA2: Non-specific early-onset epileptic encephalopathy (ORPHA:442835, occasional)
- KCNB1: Non-specific early-onset epileptic encephalopathy (ORPHA:442835, occasional)
- KCNC2: Non-specific early-onset epileptic encephalopathy (ORPHA:442835, occasional)
- KCNH5: Non-specific early-onset epileptic encephalopathy (ORPHA:442835, occasional)
- KCNQ5: intellectual developmental disorder, autosomal dominant 46 (OMIM:617601, 1/4)
- KCNT1 (potassium sodium-activated channel subfamily T member 1): developmental and epileptic encephalopathy, 14 (OMIM:614959, 1/1)
- KIF7: Macrocephaly with Multiple Epiphyseal Dysplasia and Distinctive Facies (OMIM:607131)
- LRP12: oculopharyngodistal myopathy 1 (OMIM:164310, 3/3)
- LSM11: Aicardi-Goutières syndrome (ORPHA:51, frequent)
- LYST: Chédiak-Higashi syndrome (ORPHA:167, occasional)
- MAPT: Semantic dementia (ORPHA:100069, very frequent)
- MBTPS2: IFAP syndrome 1, with or without BRESHECK syndrome (OMIM:308205)
- MDGA2: Non-specific early-onset epileptic encephalopathy (ORPHA:442835, occasional); developmental and epileptic encephalopathy 122 (OMIM:621608, 4/4)
- MED11: neurodegeneration with developmental delay, early respiratory failure, myoclonic seizures, and brain abnormalities (OMIM:620327, 4/7)
- MGAT2: MGAT2-CDG (ORPHA:79329, occasional)
- MORC2: Autosomal dominant Charcot-Marie-Tooth disease type 2Z (ORPHA:466768, occasional)
- MRAP: glucocorticoid deficiency 2 (OMIM:607398, 1/1)
- MT-CO1: MELAS (ORPHA:550, occasional)
- MT-CO2 (mitochondrially encoded cytochrome c oxidase II): MELAS (ORPHA:550, occasional)
- MT-CO3: MELAS (ORPHA:550, occasional)
- MT-ND1: MELAS (ORPHA:550, occasional)
- MT-ND4: MELAS (ORPHA:550, occasional)
- MT-ND5: MELAS (ORPHA:550, occasional)
- MT-ND6: MELAS (ORPHA:550, occasional)
- MT-TF: MELAS (ORPHA:550, occasional)
- MT-TH (mitochondrially encoded tRNA histidine): MELAS (ORPHA:550, occasional)
- MT-TL1: MELAS (ORPHA:550, occasional)
- MT-TQ: MELAS (ORPHA:550, occasional)
- MT-TS1: MELAS (ORPHA:550, occasional)
- MT-TS2: MELAS (ORPHA:550, occasional)
- MT-TW: MELAS (ORPHA:550, occasional)
- MTHFR: Homocystinuria due to methylene tetrahydrofolate reductase deficiency (ORPHA:395, occasional)
- MTRR: Methylcobalamin deficiency type cblE (ORPHA:2169, frequent)
- MYORG: basal ganglia calcification, idiopathic, 7, autosomal recessive (OMIM:618317, 1/1)
- NARS1: neurodevelopmental disorder with microcephaly, impaired language, epilepsy, and gait abnormalities (OMIM:619092, 1/8)
- NAXE: NAD(P)HX epimerase deficiency (ORPHA:555407, occasional); encephalopathy, progressive, early-onset, with brain edema and/or leukoencephalopathy, 1 (OMIM:617186)
- NDUFA11: mitochondrial complex I deficiency, nuclear type 14 (OMIM:618236, 2/2)
- NDUFS1: mitochondrial complex I deficiency, nuclear type 5 (OMIM:618226)
- NDUFS2: mitochondrial complex I deficiency, nuclear type 6 (OMIM:618228)
- NDUFV1: mitochondrial complex I deficiency, nuclear type 4 (OMIM:618225, 3/3)
- NDUFV2: mitochondrial complex I deficiency, nuclear type 7 (OMIM:618229)
- NECAP1: Non-specific early-onset epileptic encephalopathy (ORPHA:442835, occasional); developmental and epileptic encephalopathy, 21 (OMIM:615833, 2/2)
- NHLRC1: Lafora disease (ORPHA:501, occasional)
- NKX6-2: spastic ataxia 8, autosomal recessive, with hypomyelinating leukodystrophy (OMIM:617560, 5/8)
- NMNAT1: spondyloepiphyseal dysplasia, sensorineural hearing loss, impaired intellectual development, and leber congenital amaurosis (OMIM:619260, 1/1)
- NOTCH3: CADASIL (ORPHA:136, occasional); autosomal recessive cerebral arteriopathy with subcortical infarcts and leukoencephalopathy 1 (OMIM:621295, 1/1)
- NTNG2: neurodevelopmental disorder with behavioral abnormalities, absent speech, and hypotonia (OMIM:618718, 4/8)
- NTRK2: Non-specific early-onset epileptic encephalopathy (ORPHA:442835, occasional)
- NUP133 (nucleoporin 133): Galloway-Mowat syndrome 8 (OMIM:618349, 3/3)
- NUS1: Non-specific early-onset epileptic encephalopathy (ORPHA:442835, occasional)
- PACS2: Non-specific early-onset epileptic encephalopathy (ORPHA:442835, occasional)
- PARS2: Non-specific early-onset epileptic encephalopathy (ORPHA:442835, occasional)
- PDE10A: Infantile-onset generalized dyskinesia with orofacial involvement (ORPHA:494526)
- PEX16: peroxisome biogenesis disorder 8B (OMIM:614877, 1/4)
- PGAP2: hyperphosphatasia with impaired intellectual development syndrome 3 (OMIM:614207, 1/3)
- PHGDH: Neu-Laxova syndrome 1 (OMIM:256520, 1/1)
- PLPBP: Pyridoxine-dependent-developmental and epileptic encephalopathy (ORPHA:3006, occasional); epilepsy, early-onset, vitamin B6-dependent (OMIM:617290, 1/7)
- PODXL: Atypical juvenile parkinsonism (ORPHA:391411, frequent)
- PPP3CA: Non-specific early-onset epileptic encephalopathy (ORPHA:442835, occasional)
- PRKDC (protein kinase, DNA-activated, catalytic subunit): severe combined immunodeficiency due to DNA-PKcs deficiency (OMIM:615966, occasional)
- PSEN1: Semantic dementia (ORPHA:100069, very frequent)
- PURA: Severe neonatal hypotonia-seizures-encephalopathy syndrome due to 5q31.3 microdeletion (ORPHA:314655, frequent)
- PUS7: intellectual developmental disorder with abnormal behavior, microcephaly, and short stature (OMIM:618342, 1/6)
- RAB3GAP1: Martsolf Syndrome 2 (OMIM:619420, 1/2)
- RARS2: pontocerebellar hypoplasia type 6 (OMIM:611523, 1/3)
- RBMX: Severe X-linked intellectual disability, Gustavson type (ORPHA:3078, frequent)
- RFXANK: MHC class II deficiency 2 (OMIM:620815, 1/1)
- RFXAP: MHC class II deficiency 4 (OMIM:620817, 1/1)
- RNASEH2A: Aicardi-Goutières syndrome (ORPHA:51, frequent)
- RNASEH2B: Aicardi-Goutières syndrome (ORPHA:51, frequent)
- RNASEH2C: Aicardi-Goutières syndrome (ORPHA:51, frequent)
- RNU4-2: neurodevelopmental disorder with hypotonia, brain anomalies, distinctive facies, and absent language (OMIM:620851, 2/2)
- RNU7-1: Aicardi-Goutières syndrome (ORPHA:51, frequent)
- RUSC2: intellectual developmental disorder, autosomal recessive 61 (OMIM:617773, 1/3)
- SAMHD1 (SAM and HD domain containing deoxynucleoside triphosphate triphosphohydrolase 1): Aicardi-Goutières syndrome (ORPHA:51, frequent)
- SBF1: Charcot-Marie-Tooth disease type 4B3 (OMIM:615284, occasional)
- SCN1A: Non-specific early-onset epileptic encephalopathy (ORPHA:442835, occasional)
- SCN3A: Non-specific early-onset epileptic encephalopathy (ORPHA:442835, occasional)
- SCN8A (sodium voltage-gated channel alpha subunit 8): Non-specific early-onset epileptic encephalopathy (ORPHA:442835, occasional)
- SCO1 (synthesis of cytochrome C oxidase 1): mitochondrial complex IV deficiency, nuclear type 4 (OMIM:619048, 1/1)
- SCO2: cardioencephalomyopathy, fatal infantile, due to cytochrome c oxidase deficiency 1 (OMIM:604377, 8/10)
- SERAC1: 3-methylglutaconic aciduria with deafness, encephalopathy, and Leigh-like syndrome (OMIM:614739, 8/11)
- SLC13A5: Non-specific early-onset epileptic encephalopathy (ORPHA:442835, occasional)
- SLC16A2: Allan-Herndon-Dudley syndrome (ORPHA:59, frequent)
- SLC1A2 (solute carrier family 1 member 2): Non-specific early-onset epileptic encephalopathy (ORPHA:442835, occasional)
- SLC1A4: Spastic tetraplegia-thin corpus callosum-progressive postnatal microcephaly syndrome (ORPHA:447997, frequent)
- SLC25A22 (solute carrier family 25 member 22): developmental and epileptic encephalopathy, 3 (OMIM:609304, 2/4)
- SLC38A3 (solute carrier family 38 member 3): Non-specific early-onset epileptic encephalopathy (ORPHA:442835, occasional)
- SMG8: Alzahrani-Kuwahara syndrome (OMIM:619268, 1/6)
- SMG9: heart and brain malformation syndrome (OMIM:616920, 1/3)
- STAG1: STAG1-related intellectual disability-facial dysmorphism-gastroesophageal reflux syndrome (ORPHA:502434, occasional)
- SYNGAP1 (synaptic Ras GTPase activating protein 1): Non-specific early-onset epileptic encephalopathy (ORPHA:442835, occasional); intellectual developmental disorder, autosomal dominant 5 (OMIM:612621, 1/3)
- SYNJ1: Non-specific early-onset epileptic encephalopathy (ORPHA:442835, occasional); Atypical juvenile parkinsonism (ORPHA:391411, frequent)
- SZT2: Non-specific early-onset epileptic encephalopathy (ORPHA:442835, occasional)
- TBC1D32: orofaciodigital syndrome IX (OMIM:258865)
- TBCK (TBC1 domain containing kinase): hypotonia, infantile, with psychomotor retardation and characteristic facies 3 (OMIM:616900)
- TMEM106B: Semantic dementia (ORPHA:100069, very frequent)
- TPRKB: Galloway-Mowat syndrome 5 (OMIM:617731, 1/2)
- TRAK1: Non-specific early-onset epileptic encephalopathy (ORPHA:442835, occasional)
- TRAPPC4: neurodevelopmental disorder with epilepsy, spasticity, and brain atrophy (OMIM:618741)
- TREM2: Semantic dementia (ORPHA:100069, very frequent)
- TREX1: Aicardi-Goutières syndrome (ORPHA:51, frequent)
- TRMT5: combined oxidative phosphorylation defect type 26 (OMIM:616539, 1/2)
- UBA5: Non-specific early-onset epileptic encephalopathy (ORPHA:442835, occasional)
- UFSP2: Non-specific early-onset epileptic encephalopathy (ORPHA:442835, occasional)
- USP9X: X-linked female restricted facial dysmorphism-short stature-choanal atresia-intellectual disability (ORPHA:480880, occasional)
- VCP: inclusion body myopathy with Paget disease of bone and frontotemporal dementia type 1 (OMIM:167320, 1/1); Inclusion body myopathy with Paget disease of bone and frontotemporal dementia (ORPHA:52430, frequent)
- VPS11: dystonia 32 (OMIM:619637, 1/1)
- VPS33A (VPS33A core subunit of CORVET and HOPS complexes): mucopolysaccharidosis-plus syndrome (OMIM:617303, 2/5); Mucopolysaccharidosis-like syndrome with congenital heart defects and hematopoietic disorders (ORPHA:505248, occasional)
- WDR73: CAMOS syndrome (ORPHA:83472, frequent)
- WDR81: hydrocephalus, congenital, 3, with brain anomalies (OMIM:617967)
- YME1L1: optic atrophy 11 (OMIM:617302, 1/4)
- YWHAG: Non-specific early-onset epileptic encephalopathy (ORPHA:442835, occasional)
- ZC4H2 (zinc finger C4H2-type containing): Wieacker-Wolff syndrome, female-restricted (OMIM:301041)
- ZNF335: Microcephalic primordial dwarfism due to ZNF335 deficiency (ORPHA:329228, very frequent)
- ZNF592: CAMOS syndrome (ORPHA:83472, frequent)
- ZNF668: neurodevelopmental disorder with poor growth, large ears, and dysmorphic facies (OMIM:620194, 1/3)

Genes in whose patients this phenotype was looked for and not seen (1):
- TBK1 : autoinflammation with arthritis and vasculitis (OMIM:620880, 0/1)

Identifier: HP:0012444
Synonyms: Brain degeneration; Brain wasting
Parent terms: is a Atrophy/Degeneration affecting the central nervous system; is a Abnormal brain morphology
Child terms with annotated genes: Global brain atrophy (79); Atrophy/Degeneration affecting the cerebrum (736)
